microRNA set: OR51B5
Species: Homo sapiens
Database: miEAA, miRTarBase mature

microRNAs (1):
- hsa-miR-335-5p
